decreased width of the craniofacial region
Xenopus tropicalis, Xenbase phenotype annotations

skinny or decreased width of the craniofacial region.

Identifier: XPO:0103826
Synonyms: skinny craniofacial region

Genes whose perturbation gives this phenotype (1):
- pax9 (paired box 9): morpholino injection PMID:32813698; CRISPR PMID:32813698
